Organism: Homo sapiens
Source: Human Phenotype Ontology gene annotations (part 2 of 2)

Genes with this phenotype in their diseases, continued:
- ATP7A: Menkes disease (OMIM:309400, 1/1)
- NEFH: Charcot-Marie-Tooth disease axonal type 2CC (OMIM:616924, 4/4); Amyotrophic lateral sclerosis (ORPHA:803, frequent)
- CYP27A1: cerebrotendinous xanthomatosis (OMIM:213700, 1/1); Cerebrotendinous xanthomatosis (ORPHA:909, frequent)
- ADAR: Familial infantile bilateral striatal necrosis (ORPHA:225154, frequent)
- TSEN15: pontocerebellar hypoplasia, type 2F (OMIM:617026, 1/4); Pontocerebellar hypoplasia type 2 (ORPHA:2524, occasional)
- SPG11: amyotrophic lateral sclerosis type 5 (OMIM:602099); hereditary spastic paraplegia 11 (OMIM:604360, 21/22); Charcot-Marie-Tooth disease axonal type 2X (OMIM:616668, 2/29)
- GCH1: dystonia 5 (OMIM:128230, 3/4); Autosomal dominant dopa-responsive dystonia (ORPHA:98808, frequent)
- NDE1: lissencephaly 4 (OMIM:614019, 1/3)
- VRK1 (VRK serine/threonine kinase 1): neuronopathy, distal hereditary motor, autosomal recessive 10 (OMIM:620542, 2/8)
- CNTNAP1: congenital hypomyelinating neuropathy 3 (OMIM:618186)
- RFC4: Morimoto-Ryu-Malicdan neuromuscular syndrome (OMIM:621010, 1/1)
- SLC25A46: neuropathy, hereditary motor and sensory, type 6B (OMIM:616505, 1/6)
- PMP22: Roussy-Lévy syndrome (ORPHA:3115, occasional)
- ARX: intellectual disability, X-linked, with or without seizures, ARX-related (OMIM:300419, 1/4)
- RUSC2: intellectual developmental disorder, autosomal recessive 61 (OMIM:617773, 1/3)
- NOTCH3: autosomal recessive cerebral arteriopathy with subcortical infarcts and leukoencephalopathy 1 (OMIM:621295, 1/1)
- ACOX1: peroxisomal acyl-CoA oxidase deficiency (OMIM:264470, 1/3)
- POLR1A: leukodystrophy, hypomyelinating, 27 (OMIM:620675, 2/2)
- HNRNPA1: Amyotrophic lateral sclerosis (ORPHA:803, frequent)
- COQ4: Spastic Ataxia 10, Autosomal Recessive (OMIM:620666, 10/16)
- UCHL1: early-onset progressive neurodegeneration-blindness-ataxia-spasticity syndrome (OMIM:615491, 5/6)
- DAO: Amyotrophic lateral sclerosis (ORPHA:803, frequent)
- DARS1: hypomyelination with brain stem and spinal cord involvement and leg spasticity (OMIM:615281, 10/10)
- PEX16: peroxisome biogenesis disorder 8B (OMIM:614877, 1/4)
- WASHC5 (WASH complex subunit 5): hereditary spastic paraplegia 8 (OMIM:603563, 10/10); Autosomal dominant spastic paraplegia type 8 (ORPHA:100989, very frequent)
- KLC4: early-childhood-onset neurodegeneration with retinitis pigmentosa, sensorineural hearing loss, and demyelinating peripheral neuropathy (OMIM:621129, 2/2)
- ATXN1: spinocerebellar ataxia type 1 (OMIM:164400)
- LYRM7: mitochondrial complex III deficiency nuclear type 8 (OMIM:615838, 6/6)
- ATP6AP2: X-linked parkinsonism-spasticity syndrome (OMIM:300911, 3/4); X-linked intellectual disability, Hedera type (ORPHA:93952, occasional); intellectual developmental disorder, X-linked, syndromic, Hedera type (OMIM:300423, 1/2); 1 more
- POLR3B: Charcot-Marie-Tooth disease, demyelinating, IIA 1I (OMIM:619742, 4/6); leukodystrophy, hypomyelinating, 7, with or without oligodontia and/or hypogonadotropic hypogonadism (OMIM:607694)
- GAN: Giant axonal neuropathy (ORPHA:643, occasional)
- KIF5A: Autosomal dominant spastic paraplegia type 10 (ORPHA:100991, frequent); hereditary spastic paraplegia 10 (OMIM:604187, 4/4)
- PSEN1: Alzheimer disease 3 (OMIM:607822)
- ALDH18A1: autosomal recessive complex spastic paraplegia type 9B (OMIM:616586, 5/6); hereditary spastic paraplegia 9A (OMIM:601162, 12/16); Autosomal dominant spastic paraplegia type 9B (ORPHA:447757, frequent); 2 more
- SQSTM1: Frontotemporal dementia with motor neuron disease (ORPHA:275872, occasional); Amyotrophic lateral sclerosis (ORPHA:803, frequent)
- PARS2: developmental and epileptic encephalopathy, 75 (OMIM:618437)
- ALS2: amyotrophic lateral sclerosis type 2, juvenile (OMIM:205100, 1/3); infantile-onset ascending hereditary spastic paralysis (OMIM:607225); juvenile primary lateral sclerosis (OMIM:606353, 3/3)
- DNAJC3: juvenile-onset diabetes mellitus-central and peripheral neurodegeneration syndrome (OMIM:616192, 2/5); Juvenile-onset diabetes mellitus-central and peripheral neurodegeneration syndrome (ORPHA:445062, occasional)
- DDHD1: Autosomal recessive spastic paraplegia type 28 (ORPHA:101008, very frequent); hereditary spastic paraplegia 28 (OMIM:609340)
- CTSF: neuronal ceroid lipofuscinosis 13 (OMIM:615362)
- SDHA: neurodegeneration with ataxia and late-onset optic atrophy (OMIM:619259, 1/3); Isolated succinate-CoQ reductase deficiency (ORPHA:3208, frequent); mitochondrial complex II deficiency, nuclear type 1 (OMIM:252011)
- MT-ATP6: MT-ATP6-related mitochondrial spastic paraplegia (ORPHA:320360, occasional); Familial infantile bilateral striatal necrosis (ORPHA:225154, frequent); NARP syndrome (ORPHA:644, frequent)
- ELOVL1: ichthyotic keratoderma, spasticity, hypomyelination, and dysmorphic facial features (OMIM:618527, 1/2)
- PI4KA: hereditary spastic paraplegia 84 (OMIM:619621, 1/2)
- LRP12: amyotrophic lateral sclerosis type 28 (OMIM:620452, 1/10); Amyotrophic lateral sclerosis (ORPHA:803, frequent)
- SLC1A4: spastic tetraplegia-thin corpus callosum-progressive postnatal microcephaly syndrome (OMIM:616657, 2/2)
- ADGRG1: bilateral frontoparietal polymicrogyria (OMIM:606854)
- SPG21: mast syndrome (OMIM:248900, 14/14)
- PLP1: Spastic paraplegia type 2 (ORPHA:99015, very frequent); Pelizaeus-Merzbacher disease in female carriers (ORPHA:280229, occasional); hereditary spastic paraplegia 2 (OMIM:312920)
- DPM3: DPM3-CDG (ORPHA:263494, frequent)
- UFC1: neurodevelopmental disorder with spasticity and poor growth (OMIM:618076, 1/8)
- PRPS1: X-linked intellectual disability-limb spasticity-retinal dystrophy-arginine vasopressin deficiency (ORPHA:423479, occasional)
- MECR: dystonia, childhood-onset, with optic atrophy and basal ganglia abnormalities (OMIM:617282, 1/7)
- NIPA1: hereditary spastic paraplegia 6 (OMIM:600363); Autosomal dominant spastic paraplegia type 6 (ORPHA:100988, very frequent)
- ANXA11: inclusion body myopathy and brain white matter abnormalities (OMIM:619733, 1/11); Amyotrophic lateral sclerosis (ORPHA:803, frequent)
- GFM2: Combined oxidative phosphorylation defect type 39 (ORPHA:565624, occasional); combined oxidative phosphorylation deficiency 39 (OMIM:618397, 1/2)
- ATP2B3: X-linked non progressive cerebellar ataxia (ORPHA:314978)
- CPT1C: hereditary spastic paraplegia 73 (OMIM:616282, 6/6); Autosomal dominant spastic paraplegia type 73 (ORPHA:444099, very frequent)
- DARS2: Leukoencephalopathy with brain stem and spinal cord involvement-high lactate syndrome (ORPHA:137898, frequent); leukoencephalopathy with brain stem and spinal cord involvement-high lactate syndrome (OMIM:611105)
- SLC1A2 (solute carrier family 1 member 2): developmental and epileptic encephalopathy, 41 (OMIM:617105, 1/3)
- NDUFS4: mitochondrial complex I deficiency, nuclear type 1 (OMIM:252010)
- GPT2: Postnatal microcephaly-infantile hypotonia-spastic diplegia-dysarthria-intellectual disability syndrome (ORPHA:477673, frequent)
- VAMP1: Autosomal dominant spastic ataxia type 1 (ORPHA:251282, frequent)
- CAPN1: autosomal recessive spastic paraplegia type 76 (OMIM:616907, 8/10); Autosomal recessive spastic paraplegia type 76 (ORPHA:488594, very frequent)
- TPP1: autosomal recessive spinocerebellar ataxia 7 (OMIM:609270, 1/6); Childhood-onset autosomal recessive slowly progressive spinocerebellar ataxia (ORPHA:284324, frequent)
- GJB1: Charcot-Marie-Tooth disease X-linked dominant 1 (OMIM:302800, occasional); X-linked progressive cerebellar ataxia (ORPHA:1175, occasional)
- AHDC1: AHDC1-related intellectual disability - obstructive sleep apnea - mild dysmorphism syndrome (OMIM:615829, 1/1)
- TAF15: Amyotrophic lateral sclerosis (ORPHA:803, frequent)
- IRF2BPL: neurodevelopmental disorder with regression, abnormal movements, loss of speech, and seizures (OMIM:618088, 1/5)
- PRPH: Amyotrophic lateral sclerosis (ORPHA:803, frequent)
- PIGT: multiple congenital anomalies-hypotonia-seizures syndrome 3 (OMIM:615398)
- PGBD5: neurodevelopmental disorder with seizures, hypotonia, and variable spasticity (OMIM:621482, 5/7)
- MCOLN1: mucolipidosis type IV (OMIM:252650)
- DCTN1: Amyotrophic lateral sclerosis (ORPHA:803, frequent)
- AARS1 (alanyl-tRNA synthetase 1): trichothiodystrophy 8, nonphotosensitive (OMIM:619691, 1/2)
- TSEN34: Pontocerebellar hypoplasia type 2 (ORPHA:2524, occasional)
- FUS: Frontotemporal dementia with motor neuron disease (ORPHA:275872, occasional); Amyotrophic lateral sclerosis (ORPHA:803, frequent)
- HSPD1: hereditary spastic paraplegia 13 (OMIM:605280); Autosomal dominant spastic paraplegia type 13 (ORPHA:100994, frequent); leukodystrophy, hypomyelinating, 4 (OMIM:612233, 10/10)
- SEL1L: progressive ataxia absent speech neurodevelopmental disorder with poor growth and dysmorphic facies (OMIM:621067, 3/3)
- SAMD9L: ataxia-pancytopenia syndrome (OMIM:159550); spinocerebellar ataxia 49 (OMIM:619806, 2/9)
- POLG: progressive external ophthalmoplegia with mitochondrial DNA deletions, autosomal recessive 1 (OMIM:258450, 1/1); sensory ataxic neuropathy, dysarthria, and ophthalmoparesis (OMIM:607459, 1/7)
- OPA1: Behr syndrome (OMIM:210000)
- SDHAF1: Isolated succinate-CoQ reductase deficiency (ORPHA:3208, frequent)
- GRID2: autosomal recessive spinocerebellar ataxia 18 (OMIM:616204, 2/3)
- BORCS8: neurodegeneration, infantile-onset, with optic atrophy and brain abnormalities (OMIM:620987, 2/2)
- HPDL: spastic paraplegia 83, autosomal recessive (OMIM:619027, 3/5)
- OPTN: Amyotrophic lateral sclerosis (ORPHA:803, frequent)
- HYCC1: leukodystrophy, hypomyelinating, 5 (OMIM:610532, 10/10)
- TFG: Autosomal recessive spastic paraplegia type 57 (ORPHA:431329, very frequent); hereditary spastic paraplegia 57 (OMIM:615658, 2/2)
- MORC2 (MORC family CW-type zinc finger 2): Charcot-Marie-Tooth disease axonal type 2Z (OMIM:616688, 3/4); developmental delay, impaired growth, dysmorphic facies, and axonal neuropathy (OMIM:619090, 1/25); Autosomal dominant Charcot-Marie-Tooth disease type 2Z (ORPHA:466768, frequent)
- ERCC6: De Sanctis-Cacchione syndrome (OMIM:278800, 2/2)
- GLRX5: Childhood-onset spasticity with hyperglycinemia (ORPHA:401866, frequent); spasticity-ataxia-gait anomalies syndrome (OMIM:616859)
- OPA3 (outer mitochondrial membrane lipid metabolism regulator OPA3): 3-methylglutaconic aciduria type 3 (OMIM:258501)
- AAAS: triple-A syndrome (OMIM:231550)
- B4GALNT1 (beta-1,4-N-acetyl-galactosaminyltransferase 1): hereditary spastic paraplegia 26 (OMIM:609195, 14/15); Autosomal recessive spastic paraplegia type 26 (ORPHA:101006, frequent)
- IREB2: neurodegeneration, early-onset, with choreoathetoid movements and microcytic anemia (OMIM:618451, 1/1)
- ZFR: Autosomal recessive spastic paraplegia type 71 (ORPHA:401840, frequent)
- WWOX: autosomal recessive spinocerebellar ataxia 12 (OMIM:614322, 2/5)
- PFN1: Amyotrophic lateral sclerosis (ORPHA:803, frequent)
- MTPAP: Autosomal recessive spastic ataxia-optic atrophy-dysarthria syndrome (ORPHA:254343, very frequent); spastic ataxia 4 (OMIM:613672, 5/6)
- CLDN11: leukodystrophy, hypomyelinating, 22 (OMIM:619328, 3/3)
- UBAP1: spastic paraplegia 80, autosomal dominant (OMIM:618418, 29/30); Autosomal dominant spastic paraplegia type 12 (ORPHA:100993, frequent)
- RNASEH1: progressive external ophthalmoplegia with mitochondrial DNA deletions, autosomal recessive 2 (OMIM:616479, 1/4)
- GLT8D1: Amyotrophic lateral sclerosis (ORPHA:803, frequent)
- AFG3L2: Spinocerebellar ataxia type 28 (ORPHA:101109, frequent); spinocerebellar ataxia type 28 (OMIM:610246, 4/8)
- MPZ: Roussy-Lévy syndrome (ORPHA:3115, occasional)
- SPTAN1: neuronopathy, distal hereditary motor, autosomal dominant 11 (OMIM:620528, 1/1); spastic paraplegia 91, autosomal dominant, with or without cerebellar ataxia (OMIM:620538, 2/2)
- JAM2: basal ganglia calcification, idiopathic, 8, autosomal recessive (OMIM:618824, 5/7)
- UNC13A: Amyotrophic lateral sclerosis (ORPHA:803, frequent)
- GALC: Adult Krabbe disease (ORPHA:206448, frequent)
- SLC16A2: Allan-Herndon-Dudley syndrome (OMIM:300523); Allan-Herndon-Dudley syndrome (ORPHA:59, occasional)
- HADHA: Mitochondrial trifunctional protein deficiency (ORPHA:746, occasional)
- COQ7: autosomal recessive distal hereditary motor neuronopathy 9 (OMIM:620402, 1/3)
- VPS13D: autosomal recessive cerebellar ataxia-saccadic intrusion syndrome (OMIM:607317)
- MDH2: developmental and epileptic encephalopathy, 51 (OMIM:617339, 2/3)
- SNCA: Parkinsonian-pyramidal syndrome (ORPHA:171695, frequent)
- SELENOI: Autosomal recessive complex spastic paraplegia due to Kennedy pathway dysfunction (ORPHA:506353, frequent); spastic paraplegia 81, autosomal recessive (OMIM:618768, 4/4)
- ABCB7: X-linked sideroblastic anemia with ataxia (OMIM:301310, 3/3)
- CACNA1G: Spinocerebellar ataxia type 42 (ORPHA:458803, frequent); spinocerebellar ataxia type 42 (OMIM:616795, 4/15)
- AARS2: leukoencephalopathy, progressive, with ovarian failure (OMIM:615889, 4/6)
- RARS1: leukodystrophy, hypomyelinating, 9 (OMIM:616140, 1/4)
- SPART: Troyer syndrome (OMIM:275900, 2/2); Autosomal recessive spastic paraplegia type 20 (ORPHA:101000, frequent)
- CHCHD10: frontotemporal dementia and/or amyotrophic lateral sclerosis 2 (OMIM:615911, 6/8); Frontotemporal dementia with motor neuron disease (ORPHA:275872, occasional); Amyotrophic lateral sclerosis (ORPHA:803, frequent)
- ATXN3: Machado-Joseph disease (OMIM:109150); Machado-Joseph disease type 1 (ORPHA:276238, frequent); Machado-Joseph disease type 3 (ORPHA:276244, frequent); 1 more
- APOE: Alzheimer disease 3 (OMIM:607822)
- ASPA: Mild Canavan disease (ORPHA:314918, occasional); Severe Canavan disease (ORPHA:314911, frequent)
- GJC2: leukodystrophy, hypomyelinating, 2 (OMIM:608804); hereditary spastic paraplegia 44 (OMIM:613206, 3/3)
- ATG5: spinocerebellar ataxia, autosomal recessive 25 (OMIM:617584, 2/2)
- TANGO2: Recurrent metabolic encephalomyopathic crises-rhabdomyolysis-cardiac arrhythmia-intellectual disability syndrome (ORPHA:480864, occasional); recurrent metabolic encephalomyopathic crises-rhabdomyolysis-cardiac arrhythmia-intellectual disability syndrome (OMIM:616878, 1/1)
- PRICKLE1 (prickle planar cell polarity protein 1): epilepsy, progressive myoclonic, 1B (OMIM:612437)
- PGAP1: intellectual disability, autosomal recessive 42 (OMIM:615802, 2/2); Autosomal recessive spastic paraplegia type 67 (ORPHA:401820, frequent)
- CYP7B1: Autosomal recessive spastic paraplegia type 5A (ORPHA:100986, very frequent); hereditary spastic paraplegia 5A (OMIM:270800, 15/16)
- AP4B1: hereditary spastic paraplegia 47 (OMIM:614066, 2/3); Severe intellectual disability and progressive spastic paraplegia (ORPHA:280763, frequent)
- SDHD: Isolated succinate-CoQ reductase deficiency (ORPHA:3208, frequent)
- TTPA: Ataxia with vitamin E deficiency (ORPHA:96, very frequent)
- HTT: Huntington disease (ORPHA:399, occasional)
- REEP1: hereditary spastic paraplegia 31 (OMIM:610250, 6/6)
- NFU1: hereditary spastic paraplegia 93 (OMIM:620938, 2/18)
- CHP1: spastic ataxia 9, autosomal recessive (OMIM:618438, 2/2)
- KY: Kyphoscoliosis-lateral tongue atrophy-hereditary spastic paraplegia syndrome (ORPHA:496689, occasional)
- PRSS12 (serine protease 12): intellectual developmental disorder, autosomal recessive 1 (OMIM:249500)
- TGM6: Spinocerebellar ataxia type 35 (ORPHA:276193, frequent); spinocerebellar ataxia type 35 (OMIM:613908, 5/11)
- MAN2B1: alpha-mannosidosis (OMIM:248500)
- C19orf12 (chromosome 19 open reading frame 12): neurodegeneration with brain iron accumulation 4 (OMIM:614298, 14/18); hereditary spastic paraplegia 43 (OMIM:615043)
- COXFA4: mitochondrial complex IV deficiency, nuclear type 21 (OMIM:619065)
- FTL: Neuroferritinopathy (ORPHA:157846, very rare); neuroferritinopathy (OMIM:606159)
- ATP13A2: CLN12 disease (ORPHA:314632, frequent); autosomal recessive spastic paraplegia type 78 (OMIM:617225, 4/5); Autosomal recessive spastic paraplegia type 78 (ORPHA:513436, very frequent); 2 more
- CWF19L1: Autosomal recessive cerebellar ataxia due to CWF19L1 deficiency (ORPHA:453521, frequent)
- FARS2: Autosomal recessive spastic paraplegia type 77 (ORPHA:466722, frequent); hereditary spastic paraplegia 77 (OMIM:617046, 1/3)
- ETHE1: ethylmalonic encephalopathy (OMIM:602473, 1/3)
- EEF2: Spinocerebellar ataxia type 26 (ORPHA:101112, occasional)

Genes in whose patients this phenotype was looked for and not seen (8):
- CTSA (cathepsin A): brain small vessel disease 6 with leukoencephalopathy (OMIM:621394, 0/1)
- FBXO7 : parkinsonian-pyramidal syndrome (OMIM:260300, 0/1)
- MOCS3 (molybdenum cofactor synthesis 3): Molybdenum cofactor deficiency, type B2 (OMIM:621373, 0/1)
- PMP2 (peripheral myelin protein 2): Charcot-Marie-Tooth disease, demyelinating, type 1G (OMIM:618279, 0/3)
- RETREG1 (reticulophagy regulator 1): neuropathy, hereditary sensory and autonomic, type 2B (OMIM:613115, 0/1)
- RNF170 : autosomal dominant sensory ataxia 1 (OMIM:608984, 0/1)
- SLC2A1 (solute carrier family 2 member 1): encephalopathy due to GLUT1 deficiency (OMIM:606777, 0/2)
- SQSTM1 : distal myopathy with rimmed vacuoles (OMIM:617158, 0/2)

Phenotype: Babinski sign
Upturning of the big toe (and sometimes fanning of the other toes) in response to stimulation of the sole of the foot. If the Babinski sign is present it can indicate damage to the corticospinal tract.
Identifier: HP:0003487
Synonyms: Extensor plantar reflexes; Extensor plantar response; Extensor plantar responses; Positive Babinski sign
Parent terms: is a Abnormal pyramidal sign; is a Abnormal superficial reflex
